# Adenomatous goiter

Organism: Homo sapiens
Source: Enrichr library DisGeNET
Set type: genes associated with a disease
Resource: https://www.disgenet.org

Genes (19):
CAT, CCDC6, F9, GGT1, GGT2P, GGTLC3, GGTLC4P, GGTLC5P, MET, PLA2G1B, PLA2G2A, PLA2G6, PTCH1, RET, SRF, TAS2R38, TG, TPO, TSHR
